inviable spore
Schizosaccharomyces pombe, PomBase single-locus phenotype annotations

A viability phenotype in which a spore is unable to survive under conditions in which wild type spores survive. An inviable spore does not germinate.

Identifier: FYPO:0002151
Synonyms: lethal in spore
Parent terms: is a inviable cell
Child terms with annotated genes: inviable spore with abnormal morphology (12); inviable spore with abnormal shape (7); spore lysis (4); inviable aneuploid spore (10)

Genes whose perturbation gives this phenotype (471):
- SPOM_SPCC1672.01: SPCC1672.01delta (deletion, microscopy) PMID:23697806
- exo8: exo8delta (deletion, microscopy) PMID:23697806
- mtr10: mtr10delta (deletion, microscopy) PMID:23697806
- ykt6: ykt6delta (deletion, microscopy) PMID:23697806
- pre1: pre1delta (deletion, microscopy) PMID:23697806
- rsa4 (ribosome biogenesis protein Rsa4): rsa4delta (deletion, microscopy) PMID:23697806
- lid2: lid2delta (deletion, cell growth assay) PMID:18957202
- sss1: sss1delta (deletion, microscopy) PMID:23697806
- mrd1: mrd1delta (deletion, microscopy) PMID:23697806
- nsa2 (ribosome biogenesis protein nsa2): nsa2delta (deletion, microscopy) PMID:23697806
- ceo5: ttc27delta (deletion, microscopy) PMID:23697806
- rrp5: rrp5delta (deletion, microscopy) PMID:23697806
- rar1: rar1delta (deletion, microscopy) PMID:23697806
- cut14: cut14delta (deletion, microscopy) PMID:23697806
- brf1: brf1delta (deletion, microscopy) PMID:23697806
- nup97: nup97delta (deletion, microscopy) PMID:23697806
- rrp45: rrp45delta (deletion, microscopy) PMID:23697806
- SPOM_SPAC9E9.06C: SPAC9E9.06cdelta (deletion, microscopy) PMID:23697806
- trp4: trp4delta (deletion, microscopy) PMID:23697806
- red5: red5delta (deletion, microscopy) PMID:23697806
- ssc1: ssc1delta (deletion, microscopy) PMID:23697806
- rrp3: rrp3delta (deletion, microscopy) PMID:23697806
- mpp10: mpp10delta (deletion, microscopy) PMID:23697806
- pyk1: pyk1delta (deletion, microscopy) PMID:23697806
- vma1: vma1delta (deletion, microscopy) PMID:23697806
- tlg1: tlg1delta (deletion, microscopy) PMID:23697806
- ark1: ark1delta (deletion, microscopy) PMID:23697806
- mis3: mis3delta (deletion, microscopy) PMID:23697806
- bip1: bip1delta (deletion, microscopy) PMID:23697806
- nog1: nog1delta (deletion, microscopy) PMID:23697806
- pre10 (proteasome core particle subunit alpha 7 Pre10): pre10delta (deletion, microscopy) PMID:23697806
- tif222 (translation initiation factor eIF2B beta subunit): tif222delta (deletion, microscopy) PMID:23697806
- saf3 (splicing-associated factor Saf3): saf3delta (deletion, microscopy) PMID:23697806
- erg10: erg10delta (deletion, microscopy) PMID:23697806
- rix7: rix7delta (deletion, microscopy) PMID:23697806
- utp14 (U3 snoRNP protein Utp14): utp14delta (deletion, microscopy) PMID:23697806
- frs1: frs1delta (deletion, microscopy) PMID:23697806
- erf1: erf1delta (deletion, microscopy) PMID:23697806
- vma10: vma10delta (deletion, microscopy) PMID:23697806
- mcm3: mcm3delta (deletion, microscopy) PMID:23697806
- ala1: ala1delta (deletion, microscopy) PMID:23697806
- etp1: etp1delta (deletion, microscopy) PMID:23697806
- mor2 (morphogenesis protein Mor2): mor2delta (deletion, microscopy) PMID:12234926
- mas2: mas2delta (deletion, microscopy) PMID:23697806
- syb1 (synaptobrevin family receptor): syb1delta (deletion, microscopy) PMID:23697806
- rpf1: rpf1delta (deletion, microscopy) PMID:23697806
- pdf1: pdf1delta (deletion, microscopy) PMID:23697806
- cut6: cut6delta (deletion, microscopy) PMID:23697806
- uso1: uso1delta (deletion, microscopy) PMID:23697806
- hom3: hom3delta (deletion, microscopy) PMID:23697806
- tsr1: tsr1delta (deletion, microscopy) PMID:23697806
- pol5: pol5delta (deletion, microscopy) PMID:23697806
- mfr1: mfr1delta (deletion, cell growth assay) PMID:11405625
- ura4: ura4delta (deletion, cell growth assay) PMID:9822592
- rpl13: rpl13delta (deletion, microscopy) PMID:23697806
- rad55: rad55delta (deletion, cell growth assay) PMID:10430583
- cdc16: cdc16delta (deletion, microscopy) PMID:23697806
- nup124: nup124delta (deletion, cell growth assay) PMID:10409764
- pfk1: pfk1delta (deletion, microscopy) PMID:23697806
- act1: act1delta (deletion, microscopy) PMID:23697806
- gpi17: gpi17delta (deletion, microscopy) PMID:23697806
- yos1: yos1delta (deletion, microscopy) PMID:23697806
- rpn12: rpn12delta (deletion, microscopy) PMID:23697806
- dpm1: dpm1delta (deletion, microscopy) PMID:23697806; dpm1delta (deletion, cell growth assay) PMID:11030744
- nop56: nop56delta (deletion, microscopy) PMID:23697806
- smb1: smb1delta (deletion, microscopy) PMID:23697806
- lcb1: lcb1delta (deletion, microscopy) PMID:23697806
- enp1 (bystin family U3 and U14 snoRNA associated protein): enp1delta (deletion, microscopy) PMID:23697806
- sui1: sui1delta (deletion, microscopy) PMID:23697806
- hom2: hom2delta (deletion, microscopy) PMID:23697806
- dis3 (3'-5' exoribonuclease subunit Dis3): dis3::LEU2 (disruption, Null, microscopy) PMID:1944266
- pik1: pik1delta (deletion, microscopy) PMID:23697806
- rio2: rio2delta (deletion, microscopy) PMID:23697806
- spo14: spo14delta (deletion, microscopy) PMID:23697806
- cct7: cct7delta (deletion, microscopy) PMID:23697806
- sly1 (SNARE-binding protein Sly1): sly1delta (deletion, microscopy) PMID:23697806
- vma7: vma7delta (deletion, microscopy) PMID:23697806
- qcr1: mas1delta (deletion, microscopy) PMID:23697806
- spp41: spp41delta (deletion, microscopy) PMID:23697806
- rpf2 (Brix domain-containing protein Rpf2): rpf2delta (deletion, microscopy) PMID:23697806
- cwf25: cwf25delta (deletion, microscopy) PMID:23697806
- aim29: aim29delta (deletion, microscopy) PMID:23697806
- SPOM_SPCC1450.15: SPCC1450.15delta (deletion, microscopy) PMID:23697806
- lsd2: lsd2-deltaHMG (partial_amino_acid_deletion, Not assayed or wild type, cell growth assay) PMID:32295063
- utp5: utp5delta (deletion, microscopy) PMID:23697806
- cct1: cct1delta (deletion, microscopy) PMID:23697806
- mug89: mug89delta (deletion, microscopy) PMID:23697806
- rlp7: rlp7delta (deletion, microscopy) PMID:23697806
- acs1: acs1delta (deletion, cell growth assay) PMID:27887640
- ags1: ags1delta (deletion, microscopy) PMID:23697806; ags1delta (deletion, microscopy) PMID:10087262
- rrp43: rrp43delta (deletion, microscopy) PMID:23697806
- ysh1: ysh1delta (deletion, microscopy) PMID:23697806
- tif225: tif225delta (deletion, microscopy) PMID:23697806
- rps3: rps3delta (deletion, microscopy) PMID:23697806
- rpc31: rpc31delta (deletion, microscopy) PMID:23697806
- bdp1: bdp1delta (deletion, microscopy) PMID:23697806
- syf2: syf2delta (deletion, microscopy) PMID:23697806
- vma5: vma5delta (deletion, microscopy) PMID:23697806
- mvd1: mvd1delta (deletion, microscopy) PMID:23697806
- rpb5 (DNA-directed RNA polymerase subunit Rpb5): rpb5delta (deletion, microscopy) PMID:23697806
- mok12: mok12delta (deletion, microscopy) PMID:16420355
- thg1: thg1delta (deletion, microscopy) PMID:23697806
- tsr2: tsr2delta (deletion, microscopy) PMID:23697806
- tel2: tel2delta (deletion, cell growth assay) PMID:31332096
- rib3: rib3delta (deletion, microscopy) PMID:23697806
- srp54: srp54delta (deletion, microscopy) PMID:23697806
- arc1 (ARP2/3 actin-organizing complex WD repeat subunit Sop2): arc1delta (deletion, microscopy) PMID:23697806
- sec16: sec16delta (deletion, microscopy) PMID:23697806
- ypt3 (Rab11 family GTPase Ypt3): ypt3delta (deletion, microscopy) PMID:23697806
- trs1: trs1delta (deletion, microscopy) PMID:23697806
- cct6: cct6delta (deletion, microscopy) PMID:23697806
- fmn1: fmn1delta (deletion, microscopy) PMID:23697806
- gas1: gas1delta (deletion, microscopy) PMID:23697806
- spp42: spp42delta (deletion, microscopy) PMID:23697806
- sum1: sum1delta (deletion, microscopy) PMID:23697806; sum1delta (deletion, microscopy) PMID:9560390
- cdc42: cdc42delta (deletion, microscopy) PMID:23697806
- drc1: drc1delta (deletion, microscopy) PMID:23697806
- deb1: deb1delta (deletion, microscopy) PMID:23697806
- hrs1: hrs1delta (deletion, microscopy) PMID:23697806
- prp31: prp31delta (deletion, microscopy) PMID:23697806
- trp3: trp3delta (deletion, microscopy) PMID:23697806
- ssa2: ssa2delta (deletion, microscopy) PMID:23697806
- mrpl51: mrpl51delta (deletion, microscopy) PMID:23697806
- alm1: alm1delta (deletion, microscopy) PMID:10660053
- utp11: utp11delta (deletion, microscopy) PMID:23697806
- erg12: erg12delta (deletion, microscopy) PMID:23697806
- paa1: paa1delta (deletion, microscopy) PMID:23697806
- srp101: srp101delta (deletion, microscopy) PMID:23697806
- idi1: idi1delta (deletion, microscopy) PMID:23697806
- rpl35 (60S ribosomal protein L35): rpl35delta (deletion, microscopy) PMID:23697806
- rrp12: rrp12delta (deletion, microscopy) PMID:23697806
- gea1: gea1delta (deletion, microscopy) PMID:23697806
- suc1: suc1delta (deletion, microscopy) PMID:23697806
- mts4: mts4delta (deletion, microscopy) PMID:23697806
- fcf2: fcf2delta (deletion, microscopy) PMID:23697806
- tef5: tef5delta (deletion, microscopy) PMID:23697806
- erb1: erb1delta (deletion, microscopy) PMID:23697806
- skp1: skp1delta (deletion, microscopy) PMID:23697806
- SPOM_SPCC1620.06C: SPCC1620.06cdelta (deletion, microscopy) PMID:23697806
- sec17: sec17delta (deletion, microscopy) PMID:23697806
- pda1: pda1delta (deletion, microscopy) PMID:23697806
- gln1: gln1delta (deletion, microscopy) PMID:23697806
- tom40: tom40delta (deletion, microscopy) PMID:23697806
- cdc28: cdc28delta (deletion, microscopy) PMID:23697806
- ytm1: ytm1delta (deletion, microscopy) PMID:23697806
- ypp1: ypp1delta (deletion, microscopy) PMID:23697806
- noc202: noc202delta (deletion, microscopy) PMID:23697806
- SPOM_SPAC29E6.06C: SPAC29E6.06cdelta (deletion, microscopy) PMID:23697806
- mtr4: mtr4delta (deletion, microscopy) PMID:23697806
- ent1: ent1delta (deletion, microscopy) PMID:23697806
- pkd2: pkd2delta (deletion, microscopy) PMID:23697806
- rps20: rps20delta (deletion, microscopy) PMID:23697806
- rib2: rib2delta (deletion, microscopy) PMID:23697806
- psy1: psy1delta (deletion, microscopy) PMID:23697806
- noc3: noc3delta (deletion, microscopy) PMID:23697806
- rix1: rix1delta (deletion, microscopy) PMID:23697806
- erg25: erg25delta (deletion, microscopy) PMID:23697806
- tbf1: tbf1delta (deletion, microscopy) PMID:23697806
- cwf28: cwf28delta (deletion, microscopy) PMID:23697806
- spb1: spb1delta (deletion, microscopy) PMID:23697806
- tif224: tif224delta (deletion, microscopy) PMID:23697806
- sen15: sen15delta (deletion, microscopy) PMID:23697806
- rpn8 (proteasome regulatory subunit Rpn8): rpn8delta (deletion, microscopy) PMID:23697806
- rec8: rec8(1-134) (partial_amino_acid_deletion, Not assayed or wild type, cell growth assay) PMID:10207075
- SPOM_SPBC609.01: SPBC609.01delta (deletion, microscopy) PMID:23697806
- tim23: tim23delta (deletion, microscopy) PMID:23697806
- sec61: sec61delta (deletion, microscopy) PMID:23697806
- rhb1: rhb1delta (deletion, microscopy) PMID:23697806
- pts1: pts1delta (deletion, microscopy) PMID:23697806
- rpb7: rpb7delta (deletion, microscopy) PMID:23697806
- vma3: vma3delta (deletion, microscopy) PMID:23697806
- vrs1: vrs1delta (deletion, microscopy) PMID:23697806; vrs1delta (deletion, cell growth assay) PMID:20106903
- gpi16: gpi16delta (deletion, microscopy) PMID:23697806
- scl1 (proteasome core particle subunit alpha 1): scl1delta (deletion, microscopy) PMID:23697806
- ost4: ost4delta (deletion, microscopy) PMID:23697806
- ptr8: ptr8delta (deletion, microscopy) PMID:23697806
- utp6: utp6delta (deletion, microscopy) PMID:23697806
- drp1: drp1delta (deletion, microscopy) PMID:23697806; drp1delta (deletion, microscopy) PMID:25269894
- nup186: nup186delta (deletion, microscopy) PMID:23697806
- ctp1: ctp1-F292A (amino_acid_mutation, Not assayed or wild type, cell growth assay) PMID:33836577; ctp1(1-286) (partial_amino_acid_deletion, Not assayed or wild type, cell growth assay) PMID:33836577; ctp1-F287A (amino_acid_mutation, Not assayed or wild type, cell growth assay) PMID:33836577; 3 more
- cft2: cft2delta (deletion, microscopy) PMID:23697806
- hrq1: hrq1delta (deletion, microscopy) PMID:23697806
- rer2: rer2delta (deletion, microscopy) PMID:23697806
- sec2: sec2delta (deletion, microscopy) PMID:23697806
- kei1 (inositol phoshorylceramide synthase regulatory subunit Kei1): kei1delta (deletion, microscopy) PMID:23697806
- ufe1 (SNARE protein Ufe1): ufe1delta (deletion, microscopy) PMID:23697806
- wdr70: wdr70delta (deletion, microscopy) PMID:23697806
- gpi13: gpi13delta (deletion, microscopy) PMID:23697806
- ino80: ino80delta (deletion, microscopy) PMID:19933844
- spi1: spi1delta (deletion, microscopy) PMID:23697806; spi1delta (deletion, cell growth assay) PMID:1855255
- tim16: pam16delta (deletion, microscopy) PMID:23697806
- gcn2: gcn2delta (deletion, microscopy) PMID:23697806
- sct1 (glycerol-3-phosphate O-acyltransferase): sct1delta (deletion, microscopy) PMID:23697806
- dbp9: dbp9delta (deletion, microscopy) PMID:23697806
- imp4: imp4delta (deletion, microscopy) PMID:23697806
- taf1 (histone acetyltransferase Taf1): taf1delta (deletion, microscopy) PMID:23697806
- ypt1: ypt1delta (deletion, microscopy) PMID:23697806
- erg7: erg7delta (deletion, microscopy) PMID:23697806
- utp10: utp10delta (deletion, microscopy) PMID:23697806
- pno1: pno1delta (deletion, microscopy) PMID:23697806
- vph1: vph1delta (deletion, microscopy) PMID:23697806
- cig2: cig2delta (deletion, cell growth assay) PMID:25891897
- wtf13: wtf13-poison (amino_acid_mutation, Not assayed or wild type, Other) PMID:30475921
- tim44: tim44delta (deletion, microscopy) PMID:23697806
- spo20: spo20-KC104 (amino_acid_mutation, Not assayed or wild type, microscopy) PMID:11294895
- rna1: rna1delta (deletion, microscopy) PMID:23697806
- rpn2 (proteasome regulatory subunit Rpn2): rpn2delta (deletion, microscopy) PMID:23697806
- taf12: taf12delta (deletion, microscopy) PMID:23697806
- pcf11: pcf11delta (deletion, microscopy) PMID:23697806
- rvb2: rvb2delta (deletion, microscopy) PMID:23697806
- sec24: sec24delta (deletion, microscopy) PMID:23697806
- utp7: utp7delta (deletion, microscopy) PMID:23697806
- zpr1: zpr1delta (deletion, microscopy) PMID:23697806
- cnd3: cnd3delta (deletion, microscopy) PMID:23697806
- rsm23: rsm23delta (deletion, microscopy) PMID:23697806
- ptb1: ptb1delta (deletion, microscopy) PMID:23697806
- rec12 (DNA topoisomerase type II (DSB-forming) Rec12/Spo11): rec12delta (deletion, cell growth assay) PMID:25993311
- iss1: iss1delta (deletion, microscopy) PMID:23697806
- big1: big1delta (deletion, microscopy) PMID:23697806
- hsf1: hsf1delta (deletion, microscopy) PMID:23697806
- sec1 (SNARE-binding protein Sec1): sec1delta (deletion, microscopy) PMID:23697806
- cwf24: cwf24delta (deletion, microscopy) PMID:23697806
- rpb1 (DNA-directed RNA polymerase II subunit Rpb1): rpb1delta (deletion, microscopy) PMID:23697806; rpb1-deltaCTD (partial_amino_acid_deletion, Not assayed or wild type, microscopy) PMID:20605454
- kap95: kap95delta (deletion, microscopy) PMID:23697806
- rpc1: rpc1delta (deletion, microscopy) PMID:23697806
- rpb8: rpb8delta (deletion, microscopy) PMID:23697806
- nop58: nop58delta (deletion, microscopy) PMID:23697806
- gpi8: gpi8delta (deletion, microscopy) PMID:23697806
- cft1: cft1delta (deletion, microscopy) PMID:23697806
- rrs1: rrs1delta (deletion, microscopy) PMID:23697806
- tif223: tif223delta (deletion, microscopy) PMID:23697806
- mak16: mak16delta (deletion, microscopy) PMID:23697806
- gpi18: gpi18delta (deletion, microscopy) PMID:23697806
- erg8: erg8delta (deletion, microscopy) PMID:23697806
- pbr1: pbr1delta (deletion, microscopy) PMID:23697806
- npt1: npt1delta (deletion, microscopy) PMID:23697806
- hrf1: yif1delta (deletion, microscopy) PMID:23697806
- dbp5: dbp5delta (deletion, microscopy) PMID:23697806
- cnd2: cnd2delta (deletion, microscopy) PMID:23697806
- spb4: spb4delta (deletion, microscopy) PMID:23697806
- rae1: rae1delta (deletion, microscopy) PMID:23697806
- erv25 (COPII-coated vesicle-associated protein Erv25): erv25delta (deletion, microscopy) PMID:23697806
- imp3: imp3delta (deletion, microscopy) PMID:23697806
- rib1: rib1delta (deletion, microscopy) PMID:23697806
- rps13: rps13delta (deletion, microscopy) PMID:23697806
- rpp0: rpp0delta (deletion, microscopy) PMID:23697806
- pct1 (RNA 5'-triphosphatase): pct1delta (deletion, microscopy) PMID:23697806
- prp45: prp45delta (deletion, microscopy) PMID:23697806
- thr1: thr1delta (deletion, microscopy) PMID:23697806
- pre3: pre3delta (deletion, microscopy) PMID:23697806
- tps1 (alpha,alpha-trehalose-phosphate synthase (UDP-forming)): tps1delta (deletion, cell growth assay) PMID:8021171
- mrp1: mrp1delta (deletion, microscopy) PMID:8553696
- vma13: vma13delta (deletion, microscopy) PMID:23697806
- rvb1: rvb1delta (deletion, microscopy) PMID:23697806
- cwf22: cwf22delta (deletion, microscopy) PMID:23697806
- pup1: pup1delta (deletion, microscopy) PMID:23697806
- kin17 (KIN17-like protein): kin17delta (deletion, microscopy) PMID:23697806
- rlp24: rlp24delta (deletion, microscopy) PMID:23697806
- sbp1: sbp1delta (deletion, microscopy) PMID:23697806
- cog4: cog4delta (deletion, microscopy) PMID:23697806
- gus1: gus1delta (deletion, microscopy) PMID:23697806; gus1delta (deletion, cell growth assay) PMID:19502729
- nuc1: nuc1delta (deletion, microscopy) PMID:23697806
- rna15: rna15delta (deletion, microscopy) PMID:23697806
- rpb2: rpb2delta (deletion, microscopy) PMID:23697806
- mis16: mis16delta (deletion, microscopy) PMID:23697806
- suc22: suc22::ura4+ (disruption, Null, microscopy) PMID:8479429
- phf1: phf1delta (deletion, microscopy) PMID:23697806
- htb1: htb1delta (deletion, microscopy) PMID:23697806
- fit1: fit1delta (deletion, microscopy) PMID:23697806
- rrp36 (rRNA processing protein Rrp36): rrp36delta (deletion, microscopy) PMID:23697806
- uba1: uba1delta (deletion, microscopy) PMID:23697806
- rpc2: rpc2delta (deletion, microscopy) PMID:23697806
- rpp40: rpp40delta (deletion, microscopy) PMID:23697806
- rpc40: rpc40delta (deletion, microscopy) PMID:23697806
- med14: med14delta (deletion, microscopy) PMID:23697806
- rna14: rna14delta (deletion, microscopy) PMID:23697806
- SPOM_SPBC13G1.05: emp65delta (deletion, microscopy) PMID:23697806
- mdn1: mdn1delta (deletion, microscopy) PMID:23697806
- cop1: cop1delta (deletion, microscopy) PMID:23697806
- rrp46: rrp46delta (deletion, microscopy) PMID:23697806
- gtr2: gtr2delta (deletion, microscopy) PMID:23697806
- arc2: arc2delta (deletion, microscopy) PMID:23697806
- srs1: srs1delta (deletion, microscopy) PMID:23697806
- prp10: prp10delta (deletion, microscopy) PMID:23697806
- isa2: isa2delta (deletion, microscopy) PMID:23697806
- taf7: taf7delta (deletion, microscopy) PMID:23697806
- ura6: ura6delta (deletion, microscopy) PMID:23697806
- gpm1: gpm1delta (deletion, microscopy) PMID:23697806
- rpa2: rpa2delta (deletion, microscopy) PMID:23697806
- nda3: ben1- (unknown, Not assayed or wild type, cell growth assay) PMID:6887245
- mpe1: mpe1delta (deletion, microscopy) PMID:23697806
- nce103: nce103delta (deletion, microscopy) PMID:23697806
- krs1: krs1delta (deletion, microscopy) PMID:23697806
- gpi10: gpi10delta (deletion, microscopy) PMID:23697806
- pwp2 (U3 snoRNP-associated protein Utp1): pwp2delta (deletion, microscopy) PMID:23697806
- prp22: prp22delta (deletion, microscopy) PMID:23697806
- gua2: gua2delta (deletion, microscopy) PMID:23697806
- pim1: pim1delta (deletion, microscopy) PMID:23697806; pim1delta (deletion, cell growth assay) PMID:1855255
- kms2 (protein Kms2): kms2delta (deletion, microscopy) PMID:23697806
- hcn1: hcn1delta (deletion, microscopy) PMID:23697806; hcn1delta (deletion, cell growth assay) PMID:16950791
- its3: its3delta (deletion, microscopy) PMID:23697806
- hem1: hem1delta (deletion, microscopy) PMID:23697806
- noc201 (Noc complex Noc2 family subunit): noc201delta (deletion, microscopy) PMID:23697806
- phs1: phs1delta (deletion, microscopy) PMID:23697806
- SPOM_SPAC806.02C: SPAC806.02cdelta (deletion, microscopy) PMID:23697806
- SPOM_SPCC61.04C: yip1delta (deletion, microscopy) PMID:23697806
- vma16: vma16delta (deletion, microscopy) PMID:23697806
- SPOM_SPCC1827.05C: SPCC1827.05cdelta (deletion, microscopy) PMID:23697806
- sec39: sec39delta (deletion, microscopy) PMID:23697806
- use1: use1delta (deletion, microscopy) PMID:23697806
- trp1: trp1delta (deletion, microscopy) PMID:23697806
- cnd1: cnd1delta (deletion, microscopy) PMID:23697806
- cdc23: cdc23delta (deletion, microscopy) PMID:23697806
- gpt2: alg7delta (deletion, microscopy) PMID:23697806; alg7delta (deletion, cell growth assay) PMID:7893167
- chc1: chc1delta (deletion, microscopy) PMID:23697806
- pre8: pre8delta (deletion, microscopy) PMID:23697806
- lto1: lto1delta (deletion, microscopy) PMID:23697806
- cup1: cup1delta (deletion, microscopy) PMID:23697806
- rft1: rft1delta (deletion, microscopy) PMID:23697806
- esf1: esf1delta (deletion, microscopy) PMID:23697806
- sec11: sec11delta (deletion, microscopy) PMID:23697806
- cut3: cut3delta (deletion, microscopy) PMID:23697806
- ole1: ole1delta (deletion, microscopy) PMID:23697806
- snu13: snu13delta (deletion, microscopy) PMID:23697806
- pep12: pep12delta (deletion, microscopy) PMID:23697806
- sda1: sda1delta (deletion, microscopy) PMID:23697806
- srp72: srp72delta (deletion, microscopy) PMID:23697806
- sar1: sar1delta (deletion, microscopy) PMID:23697806
- cut9: cut9-G412D (amino_acid_mutation, Not assayed or wild type, cell growth assay) PMID:7798319
- rrp41: rrp41delta (deletion, microscopy) PMID:23697806
- cam1: cam1delta (deletion, microscopy) PMID:23697806
- bos1: bos1delta (deletion, microscopy) PMID:23697806
- nip7 (RNA-binding and ribosome biogenesis protein): nip7delta (deletion, microscopy) PMID:23697806
- tif212: tif212delta (deletion, microscopy) PMID:23697806
- arp2 (ARP2/3 actin-organizing complex actin-related protein subunit Arp2): arp2delta (deletion, microscopy) PMID:23697806
- sec9: sec9delta (deletion, microscopy) PMID:23697806
- grs1: grs1delta (deletion, microscopy) PMID:23697806
- rpc82: rpc82delta (deletion, microscopy) PMID:23697806
- fps1: fps1delta (deletion, microscopy) PMID:23697806
- sec10: sec10delta (deletion, microscopy) PMID:23697806
- gle1: gle1delta (deletion, microscopy) PMID:23697806
- rpn3: rpn3delta (deletion, microscopy) PMID:23697806
- wrs1: wrs1delta (deletion, microscopy) PMID:23697806
- nmd3: nmd3delta (deletion, microscopy) PMID:23697806
- sec231: sec2301delta (deletion, microscopy) PMID:23697806
- ebp2: ebp2delta (deletion, microscopy) PMID:23697806
- noc1: noc1delta (deletion, microscopy) PMID:23697806
- fba1: fba1delta (deletion, microscopy) PMID:23697806
- tif471: tif471delta (deletion, microscopy) PMID:23697806
- sed5: sed5delta (deletion, microscopy) PMID:23697806
- rpl402: rpl402delta (deletion, microscopy) PMID:23697806
- trz1: trz1delta (deletion, microscopy) PMID:23697806
- sec62 (translocation subcomplex subunit Sec62): sec62delta (deletion, microscopy) PMID:23697806
- pam1: pam1delta (deletion, microscopy) PMID:23697806
- cti1: cti1delta (deletion, microscopy) PMID:15148393
- tif303: tif303delta (deletion, microscopy) PMID:23697806
- usp107: usp107delta (deletion, microscopy) PMID:23697806
- tef3: tef3delta (deletion, microscopy) PMID:23697806
- sua7: sua7delta (deletion, microscopy) PMID:23697806
- mrs1: msr1delta (deletion, microscopy) PMID:23697806
- pma1: pma1-dFFAT (partial_amino_acid_deletion, Not assayed or wild type, cell growth assay) PMID:39110593; pma1-4L (amino_acid_mutation, Not assayed or wild type, cell growth assay) PMID:39110593; pma1delta (deletion, microscopy) PMID:23697806
- tim17: tim17delta (deletion, microscopy) PMID:23697806
- SPOM_SPAC22H10.05C: SPAC22H10.05cdelta (deletion, microscopy) PMID:23697806
- ckn1: ckn1delta (deletion, microscopy) PMID:23697806
- tif302: tif302delta (deletion, microscopy) PMID:23697806
- seb1: seb1delta (deletion, microscopy) PMID:23697806
- trp2: trp2delta (deletion, microscopy) PMID:23697806
- cog5: cog5delta (deletion, microscopy) PMID:23697806
- erg9: erg9delta (deletion, microscopy) PMID:23697806
- trs20: trs20delta (deletion, microscopy) PMID:23697806
- alg11: alg11delta (deletion, microscopy) PMID:23697806
- vma4: vma4delta (deletion, microscopy) PMID:23697806
- nsp1: nsp1delta (deletion, microscopy) PMID:23697806
- sog2: sog2delta (deletion, cell growth assay) PMID:23649273
- gpi15 (pig-H family GPI synthesis protein): gpi15delta (deletion, microscopy) PMID:23697806
- pyr1: pyr1delta (deletion, microscopy) PMID:23697806
- utp3: utp3delta (deletion, microscopy) PMID:23697806
- tfa2: tfa2delta (deletion, microscopy) PMID:23697806
- spc7 (outer kinetochore KNL network protein, KNL-1 family member, blinkin, Spc7): spc7delta (deletion, microscopy) PMID:23697806
- yrs1: yrs1delta (deletion, microscopy) PMID:23697806
- cct5: cct5delta (deletion, microscopy) PMID:23697806
- rpl101: rpl101delta (deletion, microscopy) PMID:23697806
- spt16: spt16delta (deletion, microscopy) PMID:23697806
- utp4: utp4delta (deletion, microscopy) PMID:23697806
- efg1: efg1delta (deletion, microscopy) PMID:23697806
- cog2: cog2delta (deletion, microscopy) PMID:23697806
- zas1: zas1-cV276K,F280K (other, Not assayed or wild type, cell growth assay) PMID:29735745
- rrp1402: rrp1402delta (deletion, microscopy) PMID:23697806
- snu66: snu66delta (deletion, microscopy) PMID:23697806
- cts1: cts1delta (deletion, microscopy) PMID:23697806
- prs1: prs1delta (deletion, microscopy) PMID:23697806
- srp7: srp7-1 (disruption, Null, cell growth assay) PMID:16453822
- irs1: irs1delta (deletion, microscopy) PMID:23697806
- hsp90 (Hsp90 chaperone): hsp90delta (deletion, microscopy) PMID:23697806
- cbr1: cbr1delta (deletion, microscopy) PMID:23697806
- pre4: pre4delta (deletion, microscopy) PMID:23697806
- SPOM_SPAC4H3.08: fox2delta (deletion, microscopy) PMID:23697806
- tbp1: tbp1delta (deletion, microscopy) PMID:23697806
- akr1: akr1delta (deletion, microscopy) PMID:36650056
- sap145: sap145delta (deletion, microscopy) PMID:23697806
- gnd1: gnd1delta (deletion, microscopy) PMID:23697806
- ssr2: ssr2delta (deletion, microscopy) PMID:23697806
- sec22 (SNARE protein Sec22): sec22delta (deletion, microscopy) PMID:23697806
- aro1: aro1delta (deletion, microscopy) PMID:23697806
- zwf1: zwf1delta (deletion, microscopy) PMID:23697806
- cut11: cut11delta (deletion, microscopy) PMID:23697806
- tap42: tap42delta (deletion, microscopy) PMID:23697806
- tol1: tol1delta (deletion, cell growth assay) PMID:10850973
- ypt2: ypt2delta (deletion, cell growth assay) PMID:2112089
- cut12: cut12delta (deletion, microscopy) PMID:23697806
- SPOM_SPBC56F2.07C: SPBC56F2.07cdelta (deletion, microscopy) PMID:23697806
- vma8: vma8delta (deletion, microscopy) PMID:23697806
- npr3: npr3delta (deletion, microscopy) PMID:23697806
- srp102: srp102delta (deletion, microscopy) PMID:23697806
- sec27: sec27delta (deletion, microscopy) PMID:23697806
- cct2: cct2delta (deletion, microscopy) PMID:23697806
- ret3: ret3delta (deletion, microscopy) PMID:23697806
- lrs1: lrs1delta (deletion, microscopy) PMID:23697806
- pof6: pof6delta (deletion, microscopy) PMID:23697806
- pof1: pof1delta (deletion, microscopy) PMID:23697806
- cct3: cct3delta (deletion, microscopy) PMID:23697806
- swp1: swp1delta (deletion, microscopy) PMID:23697806
- mal3: mal3delta (deletion, microscopy) PMID:23755176
- ipp1: ipp1delta (deletion, microscopy) PMID:23697806
- brr2: brr2delta (deletion, microscopy) PMID:23697806
- hmg1 (3-hydroxy-3-methylglutaryl-CoA reductase Hmg1): hmg1delta (deletion, microscopy) PMID:23697806
- cdk9: cdk9delta (deletion, microscopy) PMID:23697806
- tor2: tor2delta (deletion, microscopy) PMID:23697806
- abz1 (para-aminobenzoate synthase): abz1delta (deletion, microscopy) PMID:23697806
- erg6: erg6delta (deletion, microscopy) PMID:23697806
- rpb6: rpb6delta (deletion, microscopy) PMID:23697806
- plo1: plo1-DHK625AAA (amino_acid_mutation, Overexpression, microscopy) PMID:12615979; plo1-YQL508AAA (amino_acid_mutation, Overexpression, microscopy) PMID:12615979
- rpn7: rpn7delta (deletion, microscopy) PMID:23697806
- rps7: rps7delta (deletion, microscopy) PMID:23697806
- stt3: stt3delta (deletion, cell growth assay) PMID:10234787
- rpl3401 (60S ribosomal protein L34): rpl3401delta (deletion, microscopy) PMID:23697806
- has1: has1delta (deletion, microscopy) PMID:23697806
- cct4: cct4delta (deletion, microscopy) PMID:23697806
- vma2: vma2delta (deletion, microscopy) PMID:23697806
- sap1: sap1delta (deletion, microscopy) PMID:23697806; sap1delta (deletion, cell growth assay) PMID:8114737; sap1delta (deletion, microscopy) PMID:8114737
- rgf3: rgf3delta (deletion, microscopy) PMID:23697806
- rrn3: rrn3delta (deletion, microscopy) PMID:23697806
- pat1: pat1delta (deletion, cell growth assay) PMID:41298081
- itr2: itr2delta (deletion, microscopy) PMID:23697806
- res1: res1delta (deletion, microscopy) PMID:7916653
- frs2: frs2delta (deletion, microscopy) PMID:23697806
- rps2: rps2delta (deletion, microscopy) PMID:23697806
- tif211: tif211delta (deletion, microscopy) PMID:23697806
- bet1: bet1delta (deletion, microscopy) PMID:23697806
- ost3: ost3delta (deletion, microscopy) PMID:23697806
- scm3: scm3delta (deletion, microscopy) PMID:23697806
- rrp9: rrp9delta (deletion, microscopy) PMID:23697806
- nrs1: nrs1delta (deletion, microscopy) PMID:23697806
- cdc22: cdc22::ura4+ (disruption, Null, microscopy) PMID:8479429
- aur1 (inositol phosphorylceramide synthase Aur1): aur1delta (deletion, microscopy) PMID:23697806
- tif11: tif11delta (deletion, microscopy) PMID:23697806
- sum3: sum3delta (deletion, microscopy) PMID:23697806; sum3delta (deletion, cell growth assay) PMID:10395922
- utp24 (rRNA endonuclease Utp24): utp24delta (deletion, microscopy) PMID:23697806
- rli1: rli1delta (deletion, microscopy) PMID:23697806
- vps5: vps5-RR (amino_acid_mutation, Not assayed or wild type, cell growth assay) PMID:15189449
- pup3: pup3delta (deletion, microscopy) PMID:23697806
- bbl1 (phosphatidate cytidylyltransferase): bbl1delta (deletion, microscopy) PMID:23697806
- tif301: tif301delta (deletion, microscopy) PMID:23697806
- utp23: utp23delta (deletion, microscopy) PMID:23697806
- tda1: tda1delta (deletion, microscopy) PMID:23697806
- cct8: cct8delta (deletion, microscopy) PMID:23697806
- sup35: sup35delta (deletion, microscopy) PMID:23697806
- dpm3: dpm3delta (deletion, microscopy) PMID:23697806
- pre5: pre5delta (deletion, microscopy) PMID:23697806
- dhp1: dhp1delta (deletion, microscopy) PMID:23697806
- sme1: sme1delta (deletion, microscopy) PMID:23697806

Further genes annotated to more specific terms (26):
arc3 arc5 arp3 bgs2 btf3 caf16 cdc4 clp1 eme1 hem15 mdv1 mge1 mus81 nda2 not2 not3 pan3 pik3 pom2 ppk26 rcd1 spo5 SPOM_SPAC6B12.13 swi6 ucp3
vps17
